Gene list: mmu-miR-3094
Species: Mus musculus
Database: Enrichr library TargetScan microRNA 2017
Set type: predicted targets of a microRNA
Resource: http://www.targetscan.org/

Genes (1944):
2900026A02Rik, 6430548M08Rik, A1cf, Abca9, Abcb8, Dcc, Abcf3, Abcg4, Abhd11, Abhd2, Ablim3, Acadl, Acap2, Acap3, Ache, Acin1, Ccr9, Acot13, Acp4, Acsl6, Acsm1, Actb, ACTR3C, Acvr1c, Acvr2b,
Adam10, Adam19, Adam22, Adamts10, Adamts17, Adamts2, Adamts9, Adamtsl1, Adap1, Adarb2, Adcy5, Adcy9, Adcyap1r1, Adgrf2, Adgrf3, Adgrg1, Adipor2, Adm2, Adora3, Adra2b, Afap1, Afdn, Aff1, Aff2, Agap2,
Agfg2, Agk, Ago1, Agpat3, Agtr1a, Ahi1, Ahnak2, Aicda, Aifm2, Ak9, Akap12, Akap13, Akap5, Akt3, Aldh2, Alg3, Alpk1, Alx4, Amer1, Amer3, Amotl1, Anapc15, Angel1, Ank, Ank3,
Ankrd1, Ankrd13b, Ankrd27, Ankrd29, Ankrd34b, Ankrd44, Ankrd52, Ankrd6, Anks1b, Ano5, Anp32b, Anxa2, Ap1g1, Ap1g2, Apba1, Apba2, Hap1, Api5, Apold1, Aqp2, Aqp4, Aqp7, Arcn1, Arf3, Por,
Arhgap26, Arhgap27, Arhgap35, Arhgap9, Arhgef12, Arhgef37, Arhgef40, Arhgef6, Arhgef7, Arid3b, Ark2c, Arl10, Arl5a, Armc8, Arnt, Arrdc2, Arsi, Asap2, Asap3, Ascc1, Asgr2, Atad1, Atcay, Atf7, Atg13,
Atg16l1, Atg2a, Atg2b, Atg4b, Atg4d, Atg7, Atn1, Atoh8, Atp10b, Atp11a, Atp1b2, Atp2a2, Atp2b2, Atp2b4, Atp5if1, Atp6v0a1, Atp7a, Atp8b3, Atxn1, Atxn1l, Atxn2l, Avpr2, B3galnt2, B3galt5, B3gat1,
B3glct, B4galt5, Baalc, Bace2, Bach2, Bag5, Bahcc1, Baiap2, Baiap2l1, Bak1, Bcam, Bcat1, Bcl11b, Bcl2l11, Bcl2l13, Bcl6b, Bcl7a, Bcorl1, Bcr, Bend6, Best2, Bgn, Bhlhe40, Bicra, Bik,
Bmf, Bmp6, Bmp7, Bmp8a, Bmp8b, Bmper, Bmpr1b, Bnc2, Bpifa1, Brd4, Brpf3, Brsk1, Bsn, Btbd3, Btbd7, Btbd9, Btrc, C10ORF10, C10ORF71, C11ORF91, C11ORF95, C12ORF49, C12ORF74, C15ORF56, C16ORF45,
C16ORF82, C16ORF89, C16ORF92, C18ORF63, C1galt1, C1ORF116, C1ORF56, C1qtnf1, C22ORF15, C22ORF39, C2cd2, C2ORF69, C2ORF71, C2ORF72, C3ORF18, C3ORF62, C5ORF22, C5ORF30, C6ORF223, C7ORF31, C7ORF34, C8ORF46, C8ORF82, Ca10, Ca11,
Ca5b, Ca7, Cacna1c, Cacna1d, Cacna1e, Cacna1h, Cacna1i, Cacnb4, Cacng2, Cacng4, Cacng7, Cadm1, Camk1d, Camk2b, Camk2n2, Camkk1, Camkk2, Cand2, Capn5, Capn9, Card14, Carns1, Caskin2, Castor1, Casz1,
Cav3, Cavin1, Cbln3, Cbln4, Cbx7, Ccar2, Ccdc120, Ccdc121, Ccdc136, Ccdc141, Ccdc149, Ccdc3, Ccdc50, Ccdc6, Ccdc85c, Ccdc92, Cckbr, Ccl27a, Ccnd1, Ccnd2, CCNI2, Ccnjl, Ccsap, Ccser1, Cd276,
Cd48, Cd84, Cd93, Cdc23, Cdc42bpa, Cdc42bpb, Cdc50a, Cdca4, Cdh5, Cdk14, Cdk5r2, Cdk6, Cdk9, Cdkal1, Cdkn1c, Cdrt4, Cds2, Ceacam19, Cebpa, Celf4, Celf5, Cend1, Cep128, Cep68, Cers3,
Cetn2, Cfap61, Chad, Chd1, Chd5, Chi3l1, Chmp2a, Chmp7, Chrna4, Chrna5, Chst11, Chst3, Chsy1, Chtf8, Chuk, Ciita, Cisd2, Cisd3, Cited2, Ckap4, Cldn18, Cldn19, Cldn7, Clec14a, Clec16a,
Clec1a, Clec3a, Clic5, Clip3, Clip4, Cln8, Clybl, Cmip, Cmklr1, Cmtr1, Cmtr2, Cngb3, Cnn1, Cnn2, Cnnm1, Cnot12, Cnot2, Cnpy1, Cntn1, Cntn2, Col11a1, Col18a1, Col1a1, Col1a2, Col4a2,
Col4a6, Col5a2, Cop1, Copz1, Coro2b, Cox11, Cox18, Cpa3, Cpeb3, Cplx1, Cplx2, Cpn2, Cpne7, Cpne8, Cramp1, Crat, Crb3, Creb3l2, Crebbp, Crisp1, Crispld2, Crnkl1, Cs, Csdc2, Csnk1e,
Csrnp2, Csrp3, Ctdsp2, Ctdspl, Ctnnd1, Ctns, Ctrc, Ctsa, Ctxn1, Cux1, Cwc15, Cx3cl1, Cx3cr1, Cxcl14, Cxcr1, CXORF40A, Cyb5r3, Cyb5rl, Cyfip2, Cyp19a1, Ahrr, Cyp26b1, Cyrib, Cyth2, Daam2,
Dag1, Dagla, Dand5, Dbh, DCAF16, Dcaf5, DCANP1, Dchs2, Dclk2, Dclre1c, Dcun1d4, Dcx, Ddi1, Ddx42, Ddx6, Dele1, Dennd10, Dennd1a, Dennd1c, Dennd4c, Dennd5b, Dexi, Dgcr8, Dhcr7, Dhrs3,
Dhtkd1, Dhx15, Dhx32, Dhx33, Diaph1, Dicer1, Disc1, Dkkl1, Dlg2, Dlg3, Dlgap2, Dlgap4, Dlx3, Dmc1, Dmrtb1, Dnaaf19, Dnah12, Dnajb14, Dnajb5, Dnajc11, Dnajc14, Dnm3, Dnmt3b, Dock3, Dock9,
Dok6, Dot1l, Dph2, Dpt, Dpy19l3, Drp2, Dpysl3, Dpysl5, Drc4, Drd2, Drg2, Dtna, Dtx3l, Dtx4, Dusp1, Dusp2, Dusp23, Dusp3, Dyrk2, Dysf, Dzip1, E2f3, E2f7, Ebf1, Ebf4,
Ece1, Edem3, Ednra, Eef1a2, Eef2k, Eefsec, Eeig1, Efhc1, Efna5, Efnb3, Efr3b, Egfl8, Egln3, Eif1ax, Eif2ak1, Eif4ebp2, Elavl1, Elavl3, Elf3, Elfn2, Ell, Ell2, Elmo1, Elmod2, Elmod3,
Elovl2, En1, Enah, Enam, Enkur, Eno2, Ensa, Entpd1, Hlf, Nbl1, Epg5, Epha10, Epha2, Epha7, Ephb6, Epop, EPPIN-WFDC6, Eps15l1, Eps8l2, Erbb4, Erc1, Ereg, Erg, Ergic1, Erlin1,
Ermp1, Errfi1, Espn, Etv1, Etv5, Evi5, Evi5l, Extl3, Fa2h, Faap100, Faim2, Fam110b, Fam120c, Fam13b, Fam163a, Fam163b, Fam168b, FAM205A, Fam219a, Fam221b, Fam222b, Fam241a, Fam43a, Fam43b, Fam76b,
Fan1, Fance, Fanci, Farp2, Fastkd2, Fbxl16, Fbxl18, Fbxl2, Fbxo10, Fbxo22, Fbxo3, Fbxo36, Fbxo42, Fbxw5, FCGR3B, Fcgr4, Fermt1, Fermt2, Fezf1, Fgd1, Fgd6, Fgf1, Fgf11, Fgf14, Fgf23,
Fgfr1, Fhip2b, Fhl3, Fibcd1, Fignl2, Fkbp8, Fkbp9, Flot2, Flrt1, Flrt2, Flvcr2, Fmn1, Fn1, Fndc8, Fnta, Fosl2, Foxa2, Foxd2, Foxd3, Foxe1, Foxf1, Foxf2, Foxj3, Foxn1, Foxn3,
Foxp2, Foxp4, Foxred2, Fras1, Frem1, Frem3, Frmd4b, Fry, Frzb, Fstl1, Fstl4, Fut4, FUT6, Fut9, Fxn, Fxr2, Fzd1, Fzd10, Fzd4, G3bp2, Gab1, Gabbr2, Gabra5, Gabrb1, Gabre,
Gal3st4, Galnt16, Galnt6, Galnt9, Ganc, Gapdh, Gatad2b, Gbgt1, Gcnt3, Gcnt4, Gcsh, Gde1, Gdf6, Gdi1, Gfod2, Gfra1, Gga3, Ggact, Ggt5, Ggt7, Gipc1, Gipc3, Git1, Gja1, Gjc1,
Gjd3, Gk5, Gkn2, Glcci1, Gldn, Glg1, Gli3, Glipr2, Glt8d2, Glyctk, Gm2a, Gnao1, Gnat1, Gnb2, Gng2, Gnl1, Gnrhr, Golga2, Golph3l, Golt1b, Gpalpp1, Gpam, Gpat3, Gpd1, Gpr155,
Gpr26, Gpr3, Gpr6, Gpr62, Gprc5b, Gpx5, Gpx8, Gramd4, Grem2, Grik3, Grik5, Grin2a, Grk3, Grm4, Grm5, Grm6, Gstm1, Gtpbp1, H1f4, Habp4, Hadha, Hapln1, Hapln4, Haus2, Hcar1,
Hcn2, Hdac11, Hdac5, Hdac9, Hectd3, Hectd4, Hecw2, Hepacam, Hephl1, Hes2, Hif1an, Hif3a, HLA-DMB, HLA-DQA1, HLA-DQA2, Hmbox1, Hmgcll1, Hmgn2, Hmgxb3, Hmgxb4, Hnf4g, Hnrnpa1, Hnrnpd, Hnrnph3, Hook1,
Hook3, Hoxa1, Hoxa2, Hoxa7, Hoxb8, Hoxc10, Hoxc8, Hoxc9, Hps1, Hps3, Hrh4, Hs3st2, Hs6st1, Hsd17b12, Hsd17b6, Hsf1, Hspa12b, Htr2c, Htt, Hyal3, Hydin, Hyou1, Icam1, Icos, Ifitm5,
Ift140, Ift20, Ift38, Igf2, Igf2bp2, Igfbp5, Il13ra1, Il25, Il2ra, Il2rb, Il6ra, Ilk, Ina, Inava, Inf2, Inka2, Insm1, Ip6k3, Ipmk, Ipo11, Iqsec1, Iqsec3, Irag1, Irag2, Irf2bp2,
Irs1, Isl1, Itfg2, Itga5, Itgb2, Itgb3, Itgbl1, Itprid2, Ivd, Jade1, Jakmip3, Josd2, Jph1, Jph4, Jun, Jup, Kansl1l, Kansl3, Kbtbd3, Kcna1, Kcna6, Kcnc1, Kcnc3, Kcnd1, Kcne5,
Kcnh4, Kcnip1, Kcnj11, Kcnk10, Kcnn3, Kcnq5, Kcnt1, Kctd11, Kctd12, Kctd16, Kctd20, Kctd21, Kdm4b, Kdm4c, Kdm5c, Kdr, Khsrp, KIAA0408, KIAA0930, Kif17, Kif21b, Kif3c, Kif5b, Kifc2, Kirrel3,
Klc4, Klf11, Klf12, Klf13, Klf16, Klf17, Klf2, Klf3, Klhdc10, Klhdc3, Klhdc8a, Klhl3, Klhl30, Klhl5, Klk10, KLK2, Klkb1, Kmt2d, Kmt5c, Kndc1, Kremen1, Krt2, Krt80, Krt85, KRTAP12-3,
KRTAP4-11, Ksr2, Lama5, Lamb3, Larp1, Lclat1, Lcmt2, Ldb2, Lepr, Lfng, Lgals8, Lgi2, Lhfpl3, Lhpp, Lhx6, Lif, LIMS3, LIMS4, Lin37, Lmo3, Lmod3, Lmx1b, Lox, Lpar3, Lpl,
Lratd2, Lrch1, Lrch4, Lrfn5, Lrp12, Lrp6, Lrrc14, Lrrc32, Lrrc41, Lrrc4b, Lrrc8a, Lrrc8b, Lrrc8e, Lrrn2, Lsamp, Lsm12, Lsm14b, Ltbp2, Ly6h, Ly86, Lynx1, Lypla2, Lztfl1, Lzts1, M6pr,
Maco1, Maff, Mafg, Mal, Map1a, Map2, Map2k7, Map3k11, Map3k19, Map3k2, Map6, Map6d1, Map9, Mapk10, Mapk12, Mapk8ip3, Mapkbp1, Mapre2, Mapre3, Marchf3, Mark4, Masp1, Mast4, Mat1a, Mau2,
Max, Mb, Mbnl2, Mcc, Mcl1, Mctp2, Mdga1, Mecp2, Med13, Med25, Med29, Mef2a, Mef2d, Mefv, Mesd, Met, Metap1, Mettl8, Mex3a, Mex3c, Mex3d, Mfap3, Mfap4, Mfsd6, Mgmt,
Mgrn1, Mical3, Mid2, Mier2, Minar1, Mink1, Mitf, Mkx, Mllt1, Mmaa, Mmd2, Mmp24, Mmp9, Mnt, Mob3c, Mobp, Pfn2, Mpp2, Mpp7, Mrgprf, Mrnip, Mrpl11, Mrpl43, Mrps7, Ms4a15,
Msantd4, Msi1, Msl1, Mta1, Mtch1, Mtcl3, Mterf4, Mtf1, Mthfr, Mtmr10, Mtmr11, Mtus1, Mustn1, Mxd1, Mxd4, Mxra8, Myadm, Myadml2, Myh11, Myh15, Myh9, Myl9, Mylk, Mylk2, Myo5b,
Myo9b, Myorg, Myoz1, Mypop, Myrf, Myrip, Mysm1, Myt1l, Mzf1, Mzt1, N4bp3, Nacc1, Nagpa, Nalf1, Nampt, Nanos1, Nap1l5, Nat8l, Nav1, Nav2, Ncaph2, Ncoa3, Ncor1, Ncs1, Ndrg1,
Ndst3, Ndufb4, Nedd4, Nek11, Nek7, Nell2, Neto1, Neurod2, Nf1, Nf2, Nfasc, Nfat5, Nfia, Nfib, Nfix, Nfkb2, Nfkbia, Nfyc, Ngfr, Nherf2, Nhlh1, Nhlrc4, Nid1, Nipal3, Nkd1,
Nkiras2, Nktr, Nkx2-9, Nlgn1, Nlgn2, Nlk, Nlrx1, Nmnat2, Nmrk1, Nod1, Nod2, Nova1, Nova2, Npb, Npepps, Npnt, Npr3, Nptx1, Nptxr, Nr2c2, Nr3c1, Nr4a2, Nr5a2, Nras, Nrg1,
Nrxn1, Nrxn3, Nsd1, Nsd2, Nsf, Nsl1, Nt5c3, Ntng2, Ntrk2, Ntsr1, Nudt16l1, Numb, Nup153, Nup43, Nxf1, Nxn, Nxpe3, Nynrin, Olfm1, Olig1, Onecut2, Opcml, Oprl1, Orai2, Os9,
Osbpl11, Osgep, Otp, Otud3, Otud6b, Otud7b, Otulin, P2rx1, P2rx2, Pa2g4, Pabpc1l2a, Pabpc1l2b, Pabpc4l, Pacs2, Pacsin1, Pacsin2, Padi1, Pafah1b2, Pak4, Papolb, Pag1, Pappa, Pappa2, Parm1, Parp11, Parp14,
Parp16, Parpbp, Pars2, Parva, Pate3, Pate4, Patz1, Pax1, Pax2, Pax7, Pbx3, Pcdh7, Pcdha1, Pcdha10, Pcdha11, Pcdha12, Pcdha2, Pcdha3, Pcdha4, Pcdha5, Pcdha6, Pcdha7, Pcdha8, Pcdha9, Pcdhac1,
Pcdhac2, Pcgf2, Pcgf3, Pcsk6, Pcyt1a, Pcyt1b, Pdcd1lg2, Pdcd4, Pde4d, Pde4dip, Pde6g, Pde6h, Pde7b, Pde8b, Pdgfa, Pdgfra, Pdp2, Pdpk1, Pdpn, Pdxk, Pdzd2, Pea15a, Pebp1, Peg3, Penk,
Per1, Pex5l, Pfkfb2, Pgap3, Pgap6, Pgm2, Pgp, Pgrmc2, Phc2, Phf19, Phf21a, Phlda1, Phldb1, Phldb2, Phyhipl, Pi16, Pi4k2b, Pigl, Pigs, Pik3cg, Pik3ip1, Pik3r2, Pik3r3, Pim1, Pim3,
Pip4k2a, Pip4k2b, Pip5kl1, Pirt, Pitpnb, Pitpnm2, Pitx2, Pkia, Pkib, Pkm, Pkp1, Pla2g15, Plaat5, PLAC4, Plagl2, Plcb4, Plcg2, Plcxd3, Plekha4, Plekha6, Plekhh1, Plekhh2, Plekhm3, Plod1, Plod3,
Plxna1, Plxna2, Plxnc1, Pmepa1, Pml, Pmm1, Pnma5, Pnrc2, Podxl, Pofut2, Pomgnt1, Pomt2, Porcn, Pou2f1, Pou2f2, Pou4f1, Pou6f1, Ppara, Ppard, Ppargc1a, Ppfia1, Ppif, Ppm1d, Ppm1e, Ppm1l,
Ppm1m, Ppm1n, Ppme1, Ppp1r11, Ppp1r13l, Ppp1r14b, Ppp1r16b, Ppp1r1b, Ppp1r1c, Ppp1r3b, Ppp2r1a, Ppp2r2b, Ppp2r5b, Ppp3r1, Ppp4r3b, Ppp6c, Pprc1, Praf2, Prdm1, Prdm16, Prdx2, Mbp, Prima1, Prkar1a, Prkca,
Prkcb, Prkcg, Pkd1, Prlr, Prom2, Prpf40b, Prr12, PRR23B, Prr3, Prrc2b, Prrg1, Prrt1, Prrt4, Prss35, Prune2, Prx, Prxl2b, Psca, Psd4, Pskh1, Psmb2, Psmb7, Psmc5, Psmd7, Psme3,
Ptar1, Ptbp3, Ptch1, Ptchd1, Pter, Ptgdr, Ptgr2, Ptgr3, Ptk2b, Ptp4a2, Ptpn14, Ptpn5, Ptpn7, Ptpn9, Ptprcap, Ptpre, Ptprh, Ptprj, Ptprn, Ptprs, Ptprt, Ptpru, Pum2, Purb, Pwwp2a,
Tns1, Pygo2, Qtman, R3hdm1, Rab27a, Rab2a, Rab33b, Rab35, Rab40b, Rab4b, Rab5a, Rab5c, Rab6b, Rab7, Rab8b, Ralgapa2, Ralgps1, Ralgps2, Rap1gap, Rap1gap2, Rapgef3, Rapgef5, Rapgef6, Rapgefl1, Rara,
Rasa3, Rasal1, Rasl10b, Rb1, Rbbp4, Rbfox1, Rbm10, Rbm15b, Rbm20, Rbm27, Rbm4, Rbm47, Rbms3, Rcan2, Rcn3, Rcor1, Rd3, Reep6, Relch, Rep15, Repin1, Reps2, Retsat, Rexo1, Rfx2,
Rgma, Rgr, Rgs3, Rgs6, Rhbdd3, Rhcg, Rhoh, Ric3, Rimbp3, RIMBP3B, RIMBP3C, Rimkla, Rims3, Ring1, Riok2, Rnd2, Rnf115, Rnf135, Zfp36, Rnf144b, Rnf152, Rnf182, Rnf183, Rnf217, Rnf40,
Rnf44, Rnf5, Rnf8, Rngtt, Rnmt, Rora, Rorb, Rpl22, Rptn, Rpusd1, Rras2, Rrp7a, Rsu1, Rtf1, Rtl4, Rtl5, Rtn4rl1, Rubcnl, Rundc3a, Runx1, Runx3, Rusc1, S100a2, S100b, Sacs,
Sall2, Samd10, Samd4, Samd4b, Samd7, Samtor, Sanbr, Sar1b, Sarm1, Sash3, Saxo2, Saxo6, Scamp3, Scamp4, Scamp5, Scd1, Scgn, Scly, Scn11a, Scn1a, Scn3b, Scn4b, Scnn1g, Scrn1, Scrt2,
Scube2, Scube3, Sdhaf2, Sdhc, Sdk1, Sdk2, Sec14l3, Sec61b, Secisbp2l, Selenbp1, Selenop, Sell, Sema4b, Sema4g, Sema5a, Sema6a, Sema6d, Sepsecs, Septin12, Septin2, Septin4, Septin5, Septin8, Serac1, Serf2,
SERPINA1, Serpina6, Serpind1, Serpinf2, Sertad2, Sesn2, Set, Setbp1, Setd1a, Setd1b, Setd7, Setdb2, Sez6l, Sf3a3, Sfrp5, Sfta3, Sgcd, Sgsm2, Sgtb, Sh2b1, Sh2b3, Sh2d5, Sh3glb1, Sh3pxd2a, Sh3tc2,
Shank2, Shc2, She, Shisa6, Shisa9, Shroom4, Siah3, Sik1, Sik2, Sin3a, Sipa1l3, Sirt2, Six4, Ski, Slamf8, Slc11a1, Slc12a3, Slc12a6, Slc12a7, Slc13a5, Slc14a1, Slc15a3, Slc16a12, Slc16a2, Slc17a9,
Slc18a1, Dda1, Slc1a2, Slc20a1, Slc22a3, Slc23a1, Slc24a2, Slc24a3, Slc24a4, Slc25a12, Slc25a17, Slc25a18, Slc25a21, Slc25a23, Slc25a24, Slc26a1, Slc26a10, Slc26a2, Slc26a4, Slc26a7, Slc26a9, Slc28a3, Slc29a4, Slc2a10, Slc30a9,
Slc31a1, Slc35c1, Slc35f6, Slc37a4, Slc39a13, Slc43a1, Slc48a1, Slc4a1, Slc4a2, Slc4a7, Slc6a1, Slc6a15, Slc6a17, Slc6a20b, Slc6a8, Slc7a11, Slc7a14, Slc7a1, Slc7a4, Slc7a8, Lat2, Slc8a1, Slc8a2, Slco2a1, Slitrk5, Sln,
Smad3, Smad6, Smap1, Smarcb1, Smarcc2, Smg1, Smg5, Smg7, Smim7, Smoc1, Smpd3, Smyd1, Snai1, SNHG28, Snph, Snx11, Snx13, Snx18, Snx19, Sobp, Socs3, Socs4, Socs6, Sorbs1, Sorcs1,
Sorcs2, Sord, Sorl1, Sort1, Sost, Sox1, Sox11, Sox12, Sox6, Sox7, Sox8, Sp8, Spag1, Spart, Spata2l, Spata6, Spef2, Spn, Spns2, Spock2, Spred1, Sprn, Spry4, Spryd3, Spsb1,
Sptb, Src, Srf, Srgap1, Srgap3, Srm, Srpra, Srrm2, Srrm4, Srsf1, Srsf2, Ssbp2, Ssh2, St14, St3gal1, St6gal1, St6gal2, St6galnac2, St6galnac4, St8sia3, Stac, Stac2, Stard13, Stard3, Stat3,
Stat5b, Stau1, Stc1, Stc2, Stim1, Stk35, Stk38, Stk39, Stk4, Stoml1, Strada, Strn, Strn4, Stum, Stx17, Stx1a, Stx1b, Stxbp4, Stxbp5l, Surf4, Susd2, Syce2, Syn2, Sync, Syngr1,
Syngr2, Synpo2, Synpr, Synrg, Sypl2, Syt12, Syt2, Syt6, Syt7, Szt2, Tab3, Tacc1, Tada2b, Taf1, Taf5l, Tal1, Tanc2, Tax1bp1, Tbc1d30, Tbc1d5, Tbl1x, Tcf20, Tcf7, Tcf7l2, Tchp,
TCL1B, Tcof1, TCP10L2, Tdrd6, Tead1, Tead2, Tenm4, Tent5a, Tex13b, Tex261, Tex36, Tex44, Tfap2b, Tfcp2l1, Tfe3, Tfrc, Tgfa, Tgfb2, Tgfbr2, Tgif2lx1, Tgm3, Tgm4, Thap2, Thap3, Themis,
Thnsl1, Thra, Thsd4, Thsd7b, Timcc, Timm22, Timp2, Timp3, Tln2, Tmcc1, Tmcc3, Tmed10, TMEM110-MUSTN1, Tmem121b, Tmem132b, TMEM133, Tmem151a, Tmem163, Tmem164, Tmem168, Tmem184b, Tmem185a, TMEM189-UBE2V1, Tmem201, Tmem209,
Tmem215, Tmem229a, Tmem229b, Tmem231, Tmem237, Tmem25, Tmem268, Tmem50a, Tmem63b, Tmem63c, Tmem86a, Tmprss13, Tmt1a, Tmtc2, Tmx3, Tnfrsf11b, Tnfrsf13c, Tnfrsf19, Tnfrsf1b, Tnks, Tnni2, Tnp1, Tnpo3, Tob2, Top2a,
Tox, Tox2, TP63, Tpm3, Tpp1, TPSD1, Traf1, Traf3, Traf6, Tram2, Trappc10, Trim14, Trim17, Trim25, Trim3, Trim46, Trim62, Trim67, Trim68, Trip11, Trip6, Trp73, Trpc5, Trpv3, Trrap,
Tsc22d1, Tspan11, Tspan14, Tspan7, Tspan9, Tspear, Tspyl4, Ttbk1, Ttc23, Ttc28, Ttc9, Ttll5, Ttll6, Ttpal, Ttyh3, TVP23C-CDRT4, Txndc12, Ubac2, Ubap2l, Ube2d1, Ube2d2a, Ube2f, Ube2j1, Ube2l6, Ube2r2,
Ube2v1, Ube2z, Ube4b, Ubl4a, Ubn1, Ubqln4, Ubr3, Ubtd1, Ubtd2, Ubtf, Ucn2, Ucp3, Ufc1, Ufsp2, Uhmk1, Unc13b, Unc13c, Upk1a, Usf3, Usp21, Usp3, Usp4, Usp42, Usp46, Usp47,
Usp53, Ust, Vangl1, Vars1, Vav2, Vax1, Vcl, Vcpip1, Vdr, Vgll2, Vipr2, Vopp1, Vps13d, Vps29, Vtcn1, Vwa5b2, Vwa8, Wasf2, Washc3, Washc4, Wbp2, Wdfy2, Wdfy3, Wdr37, Wdr6,
Wdr64, Wfdc12, Wfdc6b, Wipf2, Wls, Wnk3, Wnk4, Wnt5a, Wnt9b, Wscd1, Wscd2, Xkr5, Xkr9, Xpo5, Ybx2, Ywhag, Yy1, ZBED8, Zbtb16, Zbtb21, Zbtb42, Zbtb7a, Zbtb7b, Zbtb7c, Zc3h12a,
Zc3h3, Zcchc17, Zcchc24, Zdhhc15, Zdhhc20, Zdhhc22, Zdhhc8, Zfhx2, Zfhx3, Zfp106, Zfp2, Zfp207, Zfp28, Zfp280d, Zfp319, Zfp385a, Zfp385c, Zfp512b, Zfp518a, Zfp568, Zfp579, Zfp592, Zfp609, Zfp618, Zfp652,
Zfp653, Zfp672, Zfp706, Zfp710, Zfp740, Zhx3, Zic1, Zkscan3, Zmym4, ZNF251, ZNF275, ZNF282, ZNF362, ZNF831, Zscan12, Zxdc, Zyx
